Organism: Macaca mulatta
Source: Gene Ontology annotations
Aspect: biological process
Evidence codes: IBA biological aspect of ancestor; IEA electronic annotation

Genes annotated directly (4):
- CDK10 (cyclin dependent kinase 10): involved in, IBA
- PAXIP1 (PAX interacting protein 1): involved in, IEA
- USP50 (ubiquitin specific peptidase 50): involved in, IEA
- CCNQ (cyclin Q): involved in, IEA

Further genes annotated to more specific terms (83):
- ABRAXAS1 (abraxas 1, BRCA1 A complex subunit)
- ATAD5 (ATPase family AAA domain containing 5)
- ATF5 (activating transcription factor 5)
- ATM (ATM serine/threonine kinase)
- ATR (ATR serine/threonine kinase)
- AVEN (apoptosis and caspase activation inhibitor)
- BABAM1 (BRISC and BRCA1 A complex member 1)
- BABAM2 (BRISC and BRCA1 A complex member 2)
- BLM (BLM RecQ like helicase)
- BRCA1 (BRCA1 DNA repair associated)
- BRCC3 (BRCA1/BRCA2-containing complex subunit 3)
- BRSK1 (BR serine/threonine kinase 1)
- CCNB1 (cyclin B1)
- CCND1 (cyclin D1)
- CDC14B
- CDC25A
- CDC25B
- CDC25C
- CDC7
- CDK1 (cyclin dependent kinase 1)
- CDK4 (cyclin dependent kinase 4)
- CDK5RAP3 (CDK5 regulatory subunit associated protein 3)
- CDKN1A (cyclin dependent kinase inhibitor 1A)
- CENPF (centromere protein F)
- CHFR (checkpoint with forkhead and ring finger domains)
- CHMP4C (charged multivesicular body protein 4C)
- CLSPN (claspin)
- DBF4B (DBF4 zinc finger B)
- DONSON (DNA replication fork stabilization factor DONSON)
- DTL (denticleless E3 ubiquitin protein ligase homolog)
- DYRK3 (dual specificity tyrosine phosphorylation regulated kinase 3)
- ETAA1 (ETAA1 activator of ATR kinase)
- FBXO5 (F-box protein 5)
- FHL1 (four and a half LIM domains 1)
- FOXN3 (forkhead box N3)
- FZR1
- GPR132 (G protein-coupled receptor 132)
- GTPBP4 (GTP binding protein 4)
- HEXIM2 (HEXIM P-TEFb complex subunit 2)
- IER3 (immediate early response 3)
- INIP (INTS3 and NABP interacting protein)
- INTS3 (integrator complex subunit 3)
- KIF14 (kinesin family member 14)
- MACROH2A1 (macroH2A.1 histone)
- MARK3 (microtubule affinity regulating kinase 3)
- MBTPS1 (membrane bound transcription factor peptidase, site 1)
- MIIP (migration and invasion inhibitory protein)
- MRE11 (MRE11 homolog, double strand break repair nuclease)
- MRNIP (MRN complex interacting protein)
- NABP1 (nucleic acid binding protein 1)
- NABP2 (nucleic acid binding protein 2)
- NAE1 (NEDD8 activating enzyme E1 subunit 1)
- NBN (nibrin)
- NOP53 (NOP53 ribosome biogenesis factor)
- NPM1 (nucleophosmin 1)
- PDIK1L (PDLIM1 interacting kinase 1 like)
- PKMYT1 (protein kinase, membrane associated tyrosine/threonine 1)
- PLK1 (polo like kinase 1)
- RAB11A (RAB11A, member RAS oncogene family)
- RAD17 (RAD17 checkpoint clamp loader component)
- RAD21 (RAD21 cohesin complex component)
- RAD51B (RAD51 paralog B)
- RAD51C (RAD51 paralog C)
- RCC2 (regulator of chromosome condensation 2)
- RINT1 (RAD50 interactor 1)
- RPP21 (ribonuclease P subunit p21)
- RRM1 (ribonucleotide reductase catalytic subunit M1)
- RRM2B (ribonucleotide reductase regulatory TP53 inducible subunit M2B)
- SNTB2 (syntrophin beta 2)
- SOX7 (SRY-box transcription factor 7)
- STK35 (serine/threonine kinase 35)
- STOX1 (storkhead box 1)
- TAOK1 (TAO kinase 1)
- TAOK2 (TAO kinase 2)
- TAOK3 (TAO kinase 3)
- TICRR (TOPBP1 interacting checkpoint and replication regulator)
- TOPBP1 (DNA topoisomerase II binding protein 1)
- UIMC1 (ubiquitin interaction motif containing 1)
- VPS4A (vacuolar protein sorting 4 homolog A)
- VPS4B (vacuolar protein sorting 4 homolog B)
- WEE1 (WEE1 G2 checkpoint kinase)
- ZFYVE19 (zinc finger FYVE-type containing 19)
- ZNF830 (zinc finger protein 830)

GO term: regulation of cell cycle G2/M phase transition
Any signaling pathway that modulates the activity of a cell cycle cyclin-dependent protein kinase to modulate the switch from G2 phase to M phase of the cell cycle.
Identifier: GO:1902749
Parent terms: is a regulation of cell cycle phase transition
Regulates: regulates cell cycle G2/M phase transition
Child terms with annotated genes: regulation of G2/M transition of mitotic cell cycle (78); regulation of G2/MI transition of meiotic cell cycle (6); negative regulation of cell cycle G2/M phase transition (58); positive regulation of cell cycle G2/M phase transition (22)
